Organism: Homo sapiens
Source: Harmonizome dataset HMDB Metabolites of Enzymes
Set type: metabolite
Association: protein-metabolite associations by manual literature curation
Measurement: association by literature curation

Genes (34):
MOGAT3, CD36, PNLIPRP1, LIPF, LIPA, DGAT1, APOE, APOA5, LIPG, PLB1, LIPC, APOA4, LPL, PNLIPRP2, CETP, APOA1, MGLL, PNPLA4, MOGAT1, CPT2, CES1, CEL, MTTP, P4HB, DGAT2,
LIPE, PNLIP, SLC27A1, APOC3, CPT1B, PNPLA3, APOB, MOGAT2, CPT1A

Set: TG(20:2n6/20:0/18:4(6Z,9Z,12Z,15Z))
Link: http://www.hmdb.ca/metabolites/HMDB53323
